Organism: Mus musculus
Source: Enrichr library MGI Mammalian Phenotype Level 4 2024
Set type: genes associated with a phenotype
Resource: http://www.informatics.jax.org/

Genes (17):
Psph, Rpgrip1l, Otx2, Gli3, Tcf7l2, Pdgfc, Ehbp1l1, Zeb1, Tcof1, Sh3pxd2a, Ift27, Gsc, Trps1, Brd2, Apaf1, MORC2, Tgfb3

Set: Abnormal Nasal Septum Morphology MP:0002239
